VEZF1 (vascular endothelial zinc finger 1)
Homo sapiens, ChEA3 tissue library, lung

Content: genes co-expressed with the factor in samples of this tissue

Co-expressed genes (300):
DCAF7, SP1, PUM2, EIF4B, ZNF664, CTNNA1, SETDB1, POGZ, ZMYND11, PATZ1, PANK3, ZBTB39, PHF2, SMARCD2, FUBP1, DHX40, WDR82, RBM27, KIDINS220, FNBP1L, TAB2, TOP2B, GOLPH3, EXOC7, RBM12,
DESI2, NSD1, RAVER2, HNRNPK, ARHGAP5, CHD8, BCLAF1, ARNT, TRAPPC11, SPIN1, USP1, PRKAR1A, ATXN7L3B, EPC2, BAZ1B, GABPA, MED13, PHF10, PCMTD2, PHF3, C2CD5, KIF5B, DEK, WAPL, TNKS2,
TMEM123, BCOR, MAML1, RAD21, ARHGAP35, MIER3, TCF20, KHDRBS1, HNRNPDL, MTMR4, HECTD1, CGN, PEG10, SMC3, DYRK1A, PDS5A, CERS2, FAM111A, TJP1, TPR, WAC, SF3B1, SLK, ZFR, PPP4R3B,
PKP4, ZNF24, CTNNB1, NUP50, CPNE3, LATS1, ENSA, FEM1B, MATR3, SYNCRIP, THRAP3, APPL1, PAFAH1B1, DDX17, ARPP19, FOXA1, APP, AKAP1, PHC1, LSM14A, DDX23, FBXL3, ETAA1, PBRM1, PTPN11,
ZBTB5, MAPK1, EFCAB14, TMEM94, RPL5, BMF, HP1BP3, SETD2, APH1A, FBXO11, GOLPH3L, ZFP91, ZHX1, POGK, ZBTB33, MMUT, SMC4, DYNLL2, DDX6, RNF20, NUDT21, MKI67, NUCKS1, WDR6, HNRNPA1,
NEMP1, EIF3L, KIF24, DCAF12, RABEP1, GSE1, SIN3A, ZDHHC20, RPL23AP42, STRN, MTNAP1, CEP120, PDIK1L, ZC3H11A, LMBRD2, PCDH20, SMC2, RTL6, RCBTB1, EIF4G2, SLC38A1, PPP4R3A, TRMT13, TOPBP1, NUP153,
AP2B1, ZNF146, MED14, ZFP62, RPL6, CREBBP, CNOT1, RFX5, AGGF1, SCAF8, PTBP3, BCL9, API5, KLHL23, PI4KB, FBXW11, ELP1, GLUD1, ATXN1L, RPS27, CSDE1, CHD4, PCM1, HDAC1, RP11-777F6.3,
RFC1, COMMD2, TMPO, HIPK1, ACIN1, CBX1, C6orf89, NONO, CTDSP2, CPSF7, PPP1CC, HNRNPF, ZNF687, GSK3B, ABLIM1, PRKCI, EEF1G, FOXK2, ZMYM4, ADAR, FAM168B, SPECC1L, CAPRIN1, AKAP11, SPRED2,
ABCD3, ASB7, ZNF318, HNRNPA3, SMAD4, NCOA5, ZBTB6, TARDBP, RAD23B, TCF12, PPP1CB, RPS6, WNK1, SRSF1, TLK2, TDRKH, VN1R81P, EIF3A, SEPTIN8, YTHDC1, UBP1, CUEDC1, ANP32A, NT5C2, SMARCA5,
RBBP9, PIP4K2B, RIMOC1, UBTD2, SMARCC2, RPRD2, MAGEF1, ACVR1B, SOS1, DHX9, TET3, C5orf24, WDCP, HOOK1, EWSR1, CLTC, PSIP1, CASD1, VPS45, U2SURP, AC021106.1, UFL1, ZNF510, RPL22, ZMYM2,
FAM199X, XPO1, PLK4, SERBP1, CDC50B, MED23, ERBIN, CDC50A, CELF1, RYK, CCDC6, APPBP2, LRP5, RNF144A, PNN, RPL4, UBTF, PDCD6IP, NACA, ZNF609, ARFGEF2, SLC35E2B, ZBTB42, EFNB3, PI4K2B,
KIF15, DDX42, DHCR24, MIB1, H1-4, CCP110, HNRNPUL2, RFX7, MCL1, ZKSCAN8, USP19, RBBP4, MFSD6L, RBM26, MBIP, IRF2BP2, BPTF, SEPTIN2, UBE2E1, RAP2A, KIF11, AMIGO1, RAB19, DLG3, BAZ1A
